siglec9
Homo sapiens, Harmonizome dataset GeneRIF Biological Term Annotations

Set type: biological term
Association: gene-biological term associations from literature-supported statements describing functions of genes
Measurement: association by literature curation

Genes (7):
- AOC3 (amine oxidase copper containing 3)
- CD33 (CD33 molecule)
- IL10 (interleukin 10)
- MUC1 (mucin 1, cell surface associated)
- PTPN6 (protein tyrosine phosphatase non-receptor type 6)
- SIGLEC7 (sialic acid binding Ig like lectin 7)
- SIGLEC9 (sialic acid binding Ig like lectin 9)
